# Cer(d18:1/24:1(15Z))

Organism: Homo sapiens
Source: Harmonizome dataset HMDB Metabolites of Enzymes
Set type: metabolite
Association: protein-metabolite associations by manual literature curation
Measurement: association by literature curation

Genes (68):
PIGH, GBA2, CD1B, CERK, PIGB, ASAH2B, PIGW, PIGS, CPTP, PLPP3, GPAA1, CERS5, PIGC, ASAH2, PIGK, CD1A, PIGO, GBGT1, SGPL1, PIGZ, PLEKHA8P1, PLPP2, SMPD4, PIGL, SMPD2,
SMPD3, CD1D, GLTPD2, PIGX, ACER2, ASAH1, PLPP1, UGCG, CERS1, NSMAF, ENPP7, GALC, KLRB1, SGMS2, SMPD1, PIGY, PIGN, GLTP, PIGF, GM2A, PIGQ, PIGP, CERT1, PIGA, B3GALT5,
ACER1, ABCA7, PIGG, LCT, LBP, SGMS1, PIGM, PIGT, CD1E, SPHK1, PLEKHA8, UGT8, GBA1, PIGU, PIGV, NPC2, CD1C, B3GNT5

Link: http://www.hmdb.ca/metabolites/HMDB04953
